Organism: Homo sapiens
Source: HGNC gene groups

Members (3):
- CDC25B (cell division cycle 25B)
- CDC25C (cell division cycle 25C)
- CDC25A (cell division cycle 25A)

Gene group: Class III Cys-based CDC25 phosphatases (CDC25)
References: PMID:19075565.
Identifier: HGNC group 713
Parent terms: subgroup of Protein phosphatases
